# GO0060218 hemopoietic stem cell differentiation

Organism: Homo sapiens
Source: miEAA, miRWalk GO mature

microRNAs (14):
- hsa-miR-324-3p
- hsa-miR-18a-3p
- hsa-miR-100-5p
- hsa-miR-1226-3p
- hsa-miR-331-3p
- hsa-miR-122-5p
- hsa-miR-1-3p
- hsa-miR-17-5p
- hsa-miR-320a-3p
- hsa-miR-26b-5p
- hsa-miR-335-5p
- hsa-miR-484
- hsa-miR-92a-3p
- hsa-miR-7-5p
